MP_ABSENT_COSTOVERTEBRAL_JOINT
Mus musculus, MSigDB 2026.2.Mm, Mammalian Phenotype Ontology

one or more ribs are not connected to vertebra, where this connection is normally made

Exact source: MP:0013913

Members (5):
4933434E20Rik, Brd2, Chtop, Cir1, Col4a2
